# colobomatous macrophthalmia-microcornea syndrome

Organism: Homo sapiens
Source: GenCC gene-disease validity submissions

Genes (1):
- CRIM1 (cysteine rich transmembrane BMP regulator 1): limited (unknown, Labcorp Genetics (formerly Invitae)) PMID:25561690 PMID:30365943; supportive (autosomal dominant, Orphanet) PMID:25561690

Identifier: MONDO:0011239
